Organism: Gallus gallus
Source: Gene Ontology annotations
Aspect: molecular function
Evidence codes: IEA electronic annotation

Genes annotated directly (1):
- HSD17B10 (hydroxysteroid (17-beta) dehydrogenase 10): enables, IEA

GO term: cholate 7-alpha-dehydrogenase (NAD+) activity
Catalysis of the reaction: cholate + NAD+ = -3alpha,12-alpha-dihydroxy-7-oxo--5beta-cholanate + H+ + NADH.
Identifier: GO:0008709
Parent terms: is a steroid dehydrogenase activity, acting on the CH-OH group of donors, NAD or NADP as acceptor
